PMC12211054-spectrum.00100-25-s0002.pdf-48-ZNF226_ZNF226
Homo sapiens, Harmonizome dataset Rummagene Transcription Factor Associations 2026

Study: PMC12211054
Set type: transcription factor
Association: gene-transcription factor associations from automated text-mining of biomedical literature
Measurement: association by text-mining

Genes (48):
- ZNF454 (zinc finger protein 454)
- ZNF460 (zinc finger protein 460)
- ZNF23 (zinc finger protein 23)
- ZNF251 (zinc finger protein 251)
- ZNF534 (zinc finger protein 534)
- ZNF263 (zinc finger protein 263)
- ZNF281 (zinc finger protein 281)
- ZNF44 (zinc finger protein 44)
- ZNF284 (zinc finger protein 284)
- ZNF302 (zinc finger protein 302)
- ZNF404 (zinc finger protein 404)
- ZNF514 (zinc finger protein 514)
- ZNF26 (zinc finger protein 26)
- ZNF407 (zinc finger protein 407)
- ZNF480 (zinc finger protein 480)
- ZNF414 (zinc finger protein 414)
- ZNF316 (zinc finger protein 316)
- ZNF500 (zinc finger protein 500)
- ZNF462 (zinc finger protein 462)
- ZNF419 (zinc finger protein 419)
- ZNF337 (zinc finger protein 337)
- ZNF524 (zinc finger protein 524)
- ZNF268 (zinc finger protein 268)
- ZNF254 (zinc finger protein 254)
- ZNF394 (zinc finger protein 394)
- ZNF517 (zinc finger protein 517)
- ZNF467 (zinc finger protein 467)
- ZNF37A (zinc finger protein 37A)
- ZNF300 (zinc finger protein 300)
- ZNF398 (zinc finger protein 398)
- ZNF266 (zinc finger protein 266)
- ZNF518A (zinc finger protein 518A)
- ZNF385B (zinc finger protein 385B)
- ZNF433 (zinc finger protein 433)
- ZNF439 (zinc finger protein 439)
- ZNF45 (zinc finger protein 45)
- ZNF311 (zinc finger protein 311)
- ZNF511 (zinc finger protein 511)
- ZNF444 (zinc finger protein 444)
- ZNF445 (zinc finger protein 445)
- ZNF490 (zinc finger protein 490)
- ZNF440 (zinc finger protein 440)
- ZNF385D (zinc finger protein 385D)
- ZNF536 (zinc finger protein 536)
- ZNF239 (zinc finger protein 239)
- ZNF432 (zinc finger protein 432)
- ZNF487 (zinc finger protein 487)
- ZNF287 (zinc finger protein 287)
